congenital myopathy 23
Saccharomyces cerevisiae S288C, Alliance of Genome Resources disease annotations

A congenital myopathy that has material basis in heterozygous mutation in the TPM2 gene on chromosome 9p13.

Identifier: DOID:0110932
Synonyms: CAP myopathy, TPM2-related; CMYO23; NEM4; nemaline myopathy 4; nemaline myopathy 4, autosomal dominant; nemaline myopathy caused by mutation in the tropomyosin 2 gene
Parent terms: is a autosomal dominant disease; is a congenital myopathy
Evidence codes: IEA electronic annotation

Associated genes (1):
- TPM1 (tropomyosin TPM1): implicated via orthology, IEA based on TPM2 (Hsa)
